Panel: Facial papules
Species: Homo sapiens
Database: PanelApp Australia gene panels (green: diagnostic grade; amber: borderline; red: low evidence)
Description: This panel contains genes associated with diseases where facial papules and lesions can be a predominant feature of the phenotype, including coarse facies. It was developed by Prof Ingrid Winship from Royal Melbourne Hospital for use in the Genodermatosis clinic.
Parent terms: is a Dermatological disorders

Genes on the panel (22):
- MEN1 (menin 1): green, (monoallelic; multiple endocrine neoplasia type 1 MONDO:0007540) PMID:20301710
- IDS (iduronate 2-sulfatase): green, (x-linked; Mucopolysaccharidosis type 2 MONDO:0010674) PMID:20301451
- PTEN (phosphatase and tensin homolog): green, (monoallelic; PTEN hamartoma tumor syndrome MONDO:0017623) PMID:20301661
- RET (ret proto-oncogene): green, (monoallelic; multiple endocrine neoplasia type 2B MONDO:0008082) PMID:20301434
- SUFU (SUFU negative regulator of hedgehog signaling): green, (monoallelic; nevoid basal cell carcinoma syndrome MONDO:0007187) PMID:20301330
- ECM1 (extracellular matrix protein 1): green, (biallelic; lipoid proteinosis MONDO:0009530) PMID:26803878
- PTCH1 (patched 1): green, (monoallelic; nevoid basal cell carcinoma syndrome MONDO:0007187) PMID:20301330
- FLCN (folliculin): green, (monoallelic; Birt-Hogg-Dube syndrome MONDO:0007607) PMID:20301695
- CDKN1B (cyclin dependent kinase inhibitor 1B): amber, (monoallelic; multiple endocrine neoplasia type 4 MONDO:0012552) PMID:20301710
- FH (fumarate hydratase): green, (monoallelic; Hereditary leiomyomatosis and renal cell cancer MONDO:0007888) PMID:20301430
- ABCC6 (ATP binding cassette subfamily C member 6): green, (biallelic; autosomal recessive inherited pseudoxanthoma elasticum MONDO:0009925) PMID:20301292
- MSH2 (mutS homolog 2): green, (monoallelic; Lynch syndrome MONDO:0005835; Muir-Torre syndrome MONDO:0008018) PMID:20301390 PMID:11231323
- TSC1 (TSC complex subunit 1): green, (monoallelic; tuberous sclerosis MONDO:0001734) PMID:20301399
- NF1 (neurofibromin 1): green, (monoallelic; neurofibromatosis type 1 MONDO:0018975) PMID:23984232 PMID:32298062
- APC (APC regulator of Wnt signaling pathway): green, (monoallelic; Classic or attenuated familial adenomatous polyposis	MONDO:0021057) PMID:20301519
- MLH1 (mutL homolog 1): green, (monoallelic; Lynch syndrome MONDO:0005835; Muir-Torre syndrome MONDO:0008018) PMID:20301390 PMID:11231323
- CYLD (CYLD lysine 63 deubiquitinase): green, (monoallelic; familial cylindromatosis MONDO:0007565) PMID:32298062
- ATP2A2 (ATPase sarcoplasmic/endoplasmic reticulum Ca2+ transporting 2): green, (monoallelic; Darier disease MONDO:0007417) PMID:10080178 PMID:31911771
- IDUA (alpha-L-iduronidase): green, (biallelic; Mucopolysaccharidosis type 1 MONDO:0001586) PMID:20301341
- ANTXR2 (ANTXR cell adhesion molecule 2): green, (biallelic; hyaline fibromatosis syndrome MONDO:0009229) PMID:20301698
- HR (HR lysine demethylase and nuclear receptor corepressor): green, (biallelic; atrichia with papular lesions MONDO:0008847) PMID:12271294 PMID:9856480
- TSC2 (TSC complex subunit 2): green, (monoallelic; tuberous sclerosis MONDO:0001734) PMID:20301399
